Organism: Homo sapiens
Source: Enrichr library Rummagene signatures
Set type: gene sets mined from supplementary tables of open-access papers
Resource: https://rummagene.com/

Labelled up (131):
- WDR45 (WD repeat domain 45)
- CD320 (CD320 molecule)
- PCK2 (phosphoenolpyruvate carboxykinase 2, mitochondrial)
- TIMP2 (TIMP metallopeptidase inhibitor 2)
- TINCR (TINCR ubiquitin domain containing)
- LAS1L (LAS1 like ribosome biogenesis factor)
- PTGES3 (prostaglandin E synthase 3)
- CTSV (cathepsin V)
- CTSL (cathepsin L)
- PQBP1 (polyglutamine binding protein 1)
- KCNAB2 (potassium voltage-gated channel subfamily A regulatory beta subunit 2)
- PEX14 (peroxisomal biogenesis factor 14)
- TPRA1 (transmembrane protein adipocyte associated 1)
- ATP6V1E1 (ATPase H+ transporting V1 subunit E1)
- RAB2A (RAB2A, member RAS oncogene family)
- MYDGF (myeloid derived growth factor)
- LMO4 (LIM domain only 4)
- UROD (uroporphyrinogen decarboxylase)
- VARS1 (valyl-tRNA synthetase 1)
- PLAUR (plasminogen activator, urokinase receptor)
- NUPR1 (nuclear protein 1, transcriptional regulator)
- RIMKLB (ribosomal modification protein rimK like family member B)
- PAN2 (poly(A) specific ribonuclease subunit PAN2)
- TFE3 (transcription factor binding to IGHM enhancer 3)
- RMDN3 (regulator of microtubule dynamics 3)
- PPP1R15B (protein phosphatase 1 regulatory subunit 15B)
- GLP2R (glucagon like peptide 2 receptor)
- DDRGK1 (DDRGK domain containing 1)
- ASNS (asparagine synthetase (glutamine-hydrolyzing))
- TMEM97 (transmembrane protein 97)
- AFAP1 (actin filament associated protein 1)
- CTPS1 (CTP synthase 1)
- ZRANB2 (zinc finger RANBP2-type containing 2)
- MED8 (mediator complex subunit 8)
- CYB5D1 (cytochrome b5 domain containing 1)
- FTSJ1 (FtsJ RNA 2'-O-methyltransferase 1)
- NKAP (NFKB activating protein)
- KMT5A (lysine methyltransferase 5A)
- MAGED2 (MAGE family member D2)
- PSCA (prostate stem cell antigen)
- AURKAIP1 (aurora kinase A interacting protein 1)
- ALAS1 (5'-aminolevulinate synthase 1)
- FAM177A1 (family with sequence similarity 177 member A1)
- NOSIP (nitric oxide synthase interacting protein)
- PGAP2 (post-GPI attachment to proteins 2)
- ATF5 (activating transcription factor 5)
- SCARB1 (scavenger receptor class B member 1)
- ALPI (alkaline phosphatase, intestinal)
- RABGGTA (Rab geranylgeranyltransferase subunit alpha)
- CHMP2B (charged multivesicular body protein 2B)
- ALPP (alkaline phosphatase, placental)
- H1-2 (H1.2 linker histone, cluster member)
- CXXC1 (CXXC finger protein 1)
- UNC13B (unc-13 homolog B)
- RUFY1 (RUN and FYVE domain containing 1)
- CDKN2C (cyclin dependent kinase inhibitor 2C)
- PYCR1 (pyrroline-5-carboxylate reductase 1)
- XRN2 (5'-3' exoribonuclease 2)
- HMG20B (high mobility group 20B)
- ZC3HAV1 (zinc finger CCCH-type containing, antiviral 1)
- PRMT7 (protein arginine methyltransferase 7)
- DHRS11 (dehydrogenase/reductase 11)
- AARS1 (alanyl-tRNA synthetase 1)
- USE1 (unconventional SNARE in the ER 1)
- ALDH9A1 (aldehyde dehydrogenase 9 family member A1)
- GADD45GIP1 (GADD45G interacting protein 1)
- CKAP4 (cytoskeleton associated protein 4)
- VPS33A (VPS33A core subunit of CORVET and HOPS complexes)
- ESYT1 (extended synaptotagmin 1)
- PHGDH (phosphoglycerate dehydrogenase)
- PIM1 (Pim-1 proto-oncogene, serine/threonine kinase)
- PNMA1 (PNMA family member 1)
- GRPEL2 (GrpE like 2, mitochondrial)
- MTARC1 (mitochondrial amidoxime reducing component 1)
- RCAN1 (regulator of calcineurin 1)
- CDK4 (cyclin dependent kinase 4)
- FNTA (farnesyltransferase, CAAX box, subunit alpha)
- ENDOG (endonuclease G)
- HSPB8 (heat shock protein family B (small) member 8)
- OGDH (oxoglutarate dehydrogenase)
- NUDC (nuclear distribution C, dynein complex regulator)
- CEP104 (centrosomal protein 104)
- SWI5 (SWI5 homologous recombination repair protein)
- SNRPB (small nuclear ribonucleoprotein polypeptides B and B1)
- SYNC (syncoilin, intermediate filament protein)
- EMC1 (ER membrane protein complex subunit 1)
- PRDX4 (peroxiredoxin 4)
- SPATS2 (spermatogenesis associated serine rich 2)
- GALE (UDP-galactose-4-epimerase)
- TACC1 (transforming acidic coiled-coil containing protein 1)
- TMEM214 (transmembrane protein 214)
- PIEZO1 (piezo type mechanosensitive ion channel component 1 (Er blood group))
- RXYLT1 (ribitol xylosyltransferase 1)
- ENO3 (enolase 3)
- COL12A1 (collagen type XII alpha 1 chain)
- CDC25B (cell division cycle 25B)
- SEC23B (SEC23 homolog B, COPII component)
- HSDL2 (hydroxysteroid dehydrogenase like 2)
- FDPS (farnesyl diphosphate synthase)
- ANKRD13B (ankyrin repeat domain 13B)
- PPHLN1 (periphilin 1)
- FBXO2 (F-box protein 2)
- ALPG (alkaline phosphatase, germ cell)
- KIF13A (kinesin family member 13A)
- SLC43A3 (solute carrier family 43 member 3)
- KLF13 (KLF transcription factor 13)
- KANK2 (KN motif and ankyrin repeat domains 2)
- P3H1 (prolyl 3-hydroxylase 1)
- PSMD9 (proteasome 26S subunit, non-ATPase 9)
- PRR5L (proline rich 5 like)
- TOR2A (torsin family 2 member A)
- MYG1 (MYG1 exonuclease)
- SDHB (succinate dehydrogenase complex iron sulfur subunit B)
- IMPA2 (inositol monophosphatase 2)
- RARA (retinoic acid receptor alpha)
- P3H4 (prolyl 3-hydroxylase family member 4 (inactive))
- CDT1 (chromatin licensing and DNA replication factor 1)
- ATP6V0A1 (ATPase H+ transporting V0 subunit a1)
- HERPUD1 (homocysteine inducible ER protein with ubiquitin like domain 1)
- MELTF (melanotransferrin)
- CITED4 (Cbp/p300 interacting transactivator with ED-rich tail 4)
- MPV17L2 (MPV17 mitochondrial inner membrane protein like 2)
- CDKN1C (cyclin dependent kinase inhibitor 1C)
- ETFDH (electron transfer flavoprotein dehydrogenase)
- UGP2 (UDP-glucose pyrophosphorylase 2)
- INTS7 (integrator complex subunit 7)
- FHIP1A (FHF complex subunit HOOK interacting protein 1A)
- VPS45 (vacuolar protein sorting 45 homolog)
- MXRA7 (matrix remodeling associated 7)
- CKLF (chemokine like factor)
- CRTC3 (CREB regulated transcription coactivator 3)

Gene set: PMC7806951-mmc2.xlsx-T-HBE VS HBE Hypo up-geneId
Study: PMC7806951
